Organism: Mus musculus
Source: Alliance of Genome Resources curated wild-type expression
Aspect: anatomical structure

Genes expressed here (21):
- Acvr1 (activin A receptor, type 1): (TS21, RNA in situ) PMID:33217406; (TS22, RNA in situ) PMID:33217406; 1 more
- Angptl1 (angiopoietin-like 1): (TS25, RT-PCR) PMID:41145595
- Bcat1 (branched chain aminotransferase 1, cytosolic): (TS25, RT-PCR) PMID:41145595
- Bmp4 (bone morphogenetic protein 4): (TS20, RNA in situ) PMID:23913870
- Ccn3 (cellular communication network factor 3): (TS25, RT-PCR) PMID:41145595
- Dach1 (dachshund family transcription factor 1): (TS21, RNA in situ) PMID:9915577; (TS20, RNA in situ) PMID:9915577
- Dlk1 (delta like non-canonical Notch ligand 1): (TS25, RT-PCR) PMID:41145595
- Galnt5 (polypeptide N-acetylgalactosaminyltransferase 5): (TS25, RT-PCR) PMID:41145595
- Has2 (hyaluronan synthase 2): (TS25, RT-PCR) PMID:41145595
- Ihh (Indian hedgehog): (TS23, RNA in situ) PMID:23913870
- Irx1 (Iroquois homeobox 1): (TS20, RNA in situ) PMID:20408909; (TS21, RNA in situ) PMID:20408909
- Irx2 (Iroquois homeobox 2): (TS20, RNA in situ) PMID:11472848; (TS20, RNA in situ) PMID:20408909
- Itm2a (integral membrane protein 2A): (TS25, RT-PCR) PMID:41145595
- Myo10 (myosin X): (TS21, knock-in reporter) PMID:30679680; (TS20, knock-in reporter) PMID:30679680
- Papss2 (3'-phosphoadenosine 5'-phosphosulfate synthase 2): (TS23, RNA in situ) PMID:21267068
- Pcdha: (TS20, RNA in situ) PMID:15944189
- Prickle1 (prickle planar cell polarity protein 1): (TS20, RNA in situ) PMID:23913870
- Rian (RNA imprinted and accumulated in nucleus): (TS25, RT-PCR) PMID:41145595
- Sall1 (spalt like transcription factor 1): (TS21, RNA in situ) PMID:11231076
- Ssc5d (scavenger receptor cysteine rich family, 5 domains): (TS25, RT-PCR) PMID:41145595
- Tmem97 (transmembrane protein 97): (TS23, RNA in situ) PMID:21267068

Further genes annotated to more specific terms (17):
- Sox9 (SRY (sex determining region Y)-box 9)
- Col2a1 (collagen, type II, alpha 1)
- Ssr1 (signal sequence receptor, alpha)
- Podn (podocan)
- Fgf20 (fibroblast growth factor 20)
- Tbx2 (T-box 2)
- Tgif2 (TGFB-induced factor homeobox 2)
- Adam12 (ADAM metallopeptidase domain 12)
- Daam2 (dishevelled associated activator of morphogenesis 2)
- Tgfbi (transforming growth factor, beta induced)
- Slc38a6 (solute carrier family 38, member 6)
- Col9a1 (collagen, type IX, alpha 1)
- Gli1 (GLI-Kruppel family member GLI1)
- Hoxa13 (homeobox A13)
- Il16 (interleukin 16)
- Cthrc1 (collagen triple helix repeat containing 1)
- Thsd7a (thrombospondin, type I, domain containing 7A)

Structure: forelimb digit 5
Identifier: EMAPA:17441
Parent terms: is a forelimb digit; is a limb digit 5
Child terms with annotated genes: forelimb digit 5 epithelium (1); forelimb digit 5 mesenchyme (8); forelimb digit 5 skin (1); forelimb digit 5 metacarpal (4); forelimb digit 5 phalanx (5)
